Organism: Mus musculus
Source: miEAA, miRTarBase mature

microRNAs (5):
mmu-miR-124-3p, mmu-miR-1954, mmu-miR-2136, mmu-miR-3473d, mmu-miR-674-5p

microRNA set: Fam177a
